MOLT-13
Homo sapiens, Harmonizome dataset COSMIC Cell Line Gene Mutation Profiles

Human T cell leukemia cell line; established from the bone marrow of a 2-year-old girl with T-ALL (T cell acute lymphoblastic leukemia, FAB L2) at relapse in 1983. (BRENDA Tissue and Enzyme Source Ontology, BTO_0004171)

Set type: cell line
Association: gene-cell line associations by mutation of gene in cell line
Measurement: gene mutation by data aggregation

Genes (1375):
A1BG, A2M, A2ML1, ABCA1, ABCA10, ABCA12, ABCA2, ABCA6, ABCA7, ABCA8, ABCB4, ABCC11, ABCC4, ABCC5, ABCD1, ABHD16A, ABL2, ABT1, ACE, ACIN1, ACO2, ACOD1, ACTG1, ACTL7B, ACTN4,
ACTR10, ADAM17, ADAMDEC1, ADAMTS10, ADAMTS4, ADAMTSL1, ADAMTSL2, ADCY3, ADCY4, ADD2, ADGB, ADGRE5, ADGRL2, ADI1, ADIPOR2, ADM, ADRA1A, ADSL, AEBP2, AFDN, AFG1L, AGAP1, AGAP3, AGO2, AGO3,
AGPAT2, AGPAT4, AHCTF1, AHNAK, AHNAK2, AK9, AKAP12, AKAP13, AKIP1, AKR1C8, ALAS1, ALG1, ALKBH1, ALKBH3, ALOX15, ALS2CL, AMHR2, AMIGO3, ANGPTL3, ANGPTL6, ANK3, ANKMY1, ANKRD26, ANKRD53, ANKRD6,
ANKS1A, ANKS6, ANO9, ANXA5, AOC2, AOX1, AP4B1, APC2, APEH, APOL5, ARF3, ARFGAP3, ARHGAP30, ARHGAP33, ARHGAP35, ARHGAP36, ARHGEF16, ARHGEF9, ARID3A, ARID4B, ARL6IP5, ARMC6, ARRDC4, ARSA, ARSF,
ARSL, ART5, ASPSCR1, ASTN2, ATF4, ATG16L2, ATG5, ATL2, ATMIN, ATP10A, ATP11A, ATP13A2, ATP13A3, ATP2A1, ATP2B2, ATP2B3, ATP2B4, ATP2C1, ATP2C2, ATP6AP2, ATP6V0A4, ATP8A1, ATP8B1, ATRN, ATXN1,
ATXN2L, AWAT2, B2M, B3GNT3, B3GNT5, BACE1, BAIAP2, BAP1, BBX, BCL11A, BCL9L, BCORL1, BEND3, BEX4, BLK, BLOC1S2, BLTP1, BLTP2, BLTP3B, BMP1, BOD1L1, BOK, BPIFC, BPTF, BRD9,
BRWD1, BTAF1, BTN2A2, C1QL1, C1R, C3, C8G, CABP2, CACNA1C, CACNA1H, CACNB1, CADM3, CAMK1G, CAMKV, CAMSAP1, CAMTA1, CASKIN1, CASP5, CATSPER1, CATSPER3, CATSPER4, CATSPERD, CAVIN2, CBFA2T3, CBX3,
CC2D2A, CCDC106, CCDC112, CCDC144A, CCDC144BP, CCDC175, CCDC180, CCNF, CCNT2, CCR2, CCT8L2, CD163L1, CD2, CD207, CD244, CD72, CD79B, CDC37, CDC45, CDCP2, CDH10, CDH16, CDH19, CDH2, CDH23,
CDH6, CDK18, CDK2AP1, CDK5RAP2, CDON, CDT1, CEACAM5, CECR2, CELSR1, CELSR2, CENPE, CEP135, CEP290, CHAF1B, CHD3, CHD6, CHD9, CHFR, CHIT1, CHST12, CHST13, CHST8, CIDEB, CIDEC, CILP,
CIP2A, CLGN, CLIP1, CLN6, CLRN1, CLTC, CNMD, CNOT3, CNR1, CNTNAP2, CNTNAP5, COASY, COG6, COL11A1, COL16A1, COL18A1, COL1A1, COL5A2, COL6A2, COL6A3, COL7A1, COLGALT1, COPG1, COPS7B, COPZ1,
COQ8B, COX6A1P2, CPA3, CPLANE2, CPS1, CPT1C, CRADD, CREBBP, CRIP1, CROCC, CRYBG3, CSMD2, CSMD3, CSPG4, CSRNP2, CSRP3, CSTF1, CT47B1, CTC1, CTCF, CTDNEP1, CTDSP1, CTNNA2, CTNND2, CTNS,
CTSA, CTSG, CTSO, CTTNBP2, CTU2, CUL5, CUL9, CWF19L2, CYBB, CYC1, CYP11A1, CYP11B1, CYP2B6, DACH2, DAG1, DAGLA, DALRD3, DBX1, DCBLD2, DCP1B, DCST1, DCTPP1, DDX39B, DEFB135, DENND2B,
DEPDC5, DGAT1, DGKG, DHDDS, DHX30, DIDO1, DIS3L, DISP1, DLEC1, DLEU7, DLG3, DLGAP2, DLK1, DMPK, DMTN, DNAH10, DNAH14, DNAH17, DNAH2, DNAH6, DNAH8, DNAJB11, DNAJC5G, DNAJC7, DNMT1,
DNMT3L, DOCK6, DOCK7, DOT1L, DPAGT1, DSP, DUSP3, DUSP8, DYNC2H1, DYRK2, ECE2, ECHDC3, ECT2, EEF2K, EGFR, EHBP1L1, EHD2, EHMT2, EID2, EIF2B4, EIF3B, EIF4E1B, ELF5, EMC9, EMCN,
EMILIN1, EML3, ENPP6, EPB41L2, EPB41L4A, EPC1, EPHA8, EPHX2, EPRS1, ERBB2, ERBIN, ERCC4, ERF, ESPL1, ETHE1, ETV2, EXO5, EXOC7, EXOSC10, EXOSC3, EXPH5, EXTL1, F10, FAM114A1, FAM161B,
FAM170A, FAM3D, FAM50A, FAM91A1, FANCA, FARP1, FASN, FAT2, FAT3, FBF1, FBH1, FBLN2, FBXL18, FBXO43, FBXO44, FBXW7, FBXW9, FCGBP, FCHSD2, FCRL3, FEM1B, FEN1, FER1L6, FERMT3, FHAD1,
FHDC1, FKBP1B, FLG, FLNA, FLOT2, FLRT1, FLRT2, FLT3, FLT4, FNDC5, FOS, FOXA1, FOXC2, FOXG1, FOXL2, FRG1, FRMD4A, FSIP2, FURIN, FUT5, FZD9, GABRA1, GAK, GAL3ST3, GALNT2,
GAN, GAREM2, GART, GATM, GBA1, GBA2, GBE1, GBGT1, GCDH, GCK, GCM2, GCN1, GDPD1, GEN1, GFAP, GGCX, GGNBP2, GH2, GIGYF1, GINS1, GIP, GJB4, GLI1, GLI3, GLRA1,
GLT6D1, GMDS, GOLGA2, GOLM1, GPA33, GPATCH1, GPATCH8, GPR142, GPR162, GPR179, GPR37, GPR55, GPR6, GPRASP3, GPRC5C, GPT2, GREB1, GREM2, GRHL1, GRIA4, GRIK2, GRIK4, GRIN2B, GRIN2D, GRK3,
GRM7, GRM8, GSE1, GTF3C1, GTPBP3, GUCY2D, H3-3B, HACL2, HAPLN1, HAS3, HCFC2, HCLS1, HCN1, HCN3, HCN4, HDAC5, HDAC6, HDAC7, HDC, HEATR5B, HELB, HERC2, HGS, HIC2, HIGD2A,
HIRA, HLA-C, HMBS, HMCN1, HNRNPA1L2, HNRNPA1P16, HOMER1, HOXA3, HOXB4, HPDL, HR, HS3ST6, HSPA1L, HSPA2, HTR2B, HUWE1, HYDIN, IBTK, ICAM3, ICAM4, ICAM5, IDH2, IDH3G, IFRD2, IFT122,
IFT140, IFT172, IGFALS, IGFBP4, IGSF22, IGSF3, IK, IKZF3, IL17RE, IL24, ILF3, INO80, INPP4B, INTS1, INTS8, IP6K3, IPO5, IQCF6, IQGAP3, IRAK3, IRF4, ISLR2, ITCH, ITGA2B, ITGA7,
ITGA8, ITGAL, ITGB4, ITIH3, ITIH4, ITIH5, ITM2A, ITM2B, JAG2, JAK3, JAKMIP1, JAKMIP3, JARID2, JMJD7-PLA2G4B, KALRN, KANK3, KAT14, KCMF1, KCNA4, KCNC1, KCNC3, KCNE5, KCNG2, KCNH8, KCNJ10,
KCNJ11, KCNK15, KCNK4, KCNT1, KCTD8, KDM6A, KDM6B, KIAA0753, KIAA1671, KIAA1958, KIF11, KIF14, KIF17, KIF19, KIF1A, KIF1C, KIF24, KIR3DL2, KLF13, KLHL14, KLHL23, KLHL29, KMT2A, KMT2C, KMT2D,
KMT5C, KRI1, KRT1, KRT24, KRT25, KRT38, KRT6B, KRT85, KRTAP5-7, L3MBTL2, LAMA1, LAMA2, LAMB2, LAMC2, LAP3, LCK, LCP1, LCT, LILRB5, LIPK, LIPT1, LMAN1L, LMAN2, LMNTD1, LMTK1,
LOC342541, LONRF1, LOX, LPA, LPIN1, LRFN3, LRFN5, LRIT1, LRP1, LRP4, LRP5, LRRC14B, LRRC40, LRRC45, LRRC56, LRRFIP1, LRRFIP2, LRRK1, LRRN3, LRRTM1, LSM14A, LSR, LTA, LTBP2, LTBP4,
LTN1, LY6H, MACF1, MAGEA10, MAGEA4, MAGEC1, MAML2, MAN2B1, MAP1S, MAP3K15, MAP3K3, MAP3K4, MAP3K6, MAP3K7, MAP4, MAP7D1, MAP7D3, MAPK15, MAPK3, MARCHF2, MARCKSL1, MARVELD2, MATK, MAZ, MBD3,
MBNL1, MBP, MCC, MCF2, MCM9, MDM2, MECP2, MED1, MED12L, MED18, MED9, MEFV, MEGF11, MEGF8, MFAP4, MFSD12, MGA, MGAT4B, MGAT5B, MIB2, MICAL2, MICAL3, MICALL1, MIEF2, MIGA1,
MIGA2, MKI67, MKNK2, MLH3, MLXIP, MME, MNX1, MOCOS, MRE11, MRGPRX3, MRM1, MRPS2, MRPS35, MS4A15, MSH2, MSH3, MSLN, MSN, MST1, MTA1, MTCL1, MTHFD2, MTSS2, MTUS2, MUC16,
MUC2, MUC4, MUC5AC, MUC5B, MUC6, MVP, MYCBP2, MYH10, MYH11, MYH14, MYH15, MYH6, MYH7, MYLK, MYMK, MYO10, MYO16, MYO1A, MYO1B, MYO5C, MYO7A, MYO9A, MYO9B, MYORG, MYRIP,
MYT1L, NACC1, NAGLU, NAPB, NAV2, NAV3, NCDN, NCK2, NCOA2, NCOA7, NCOR1, NCOR2, NCR2, NDST1, NDUFB9, NEB, NEDD4L, NEFM, NEGR1, NEIL1, NEIL3, NEURL4, NEUROD2, NFATC1, NFATC2,
NFE2L1, NID2, NKAP, NLGN3, NLRC3, NLRC5, NLRP11, NLRP12, NLRP6, NME7, NMT1, NOC4L, NOMO3, NOTCH1, NOTUM, NOX1, NPAT, NPFFR2, NPM3, NPRL3, NR1D1, NR1H2, NR1H3, NR3C1, NRAS,
NRG2, NRP1, NRSN1, NSD1, NSD2, NUCB2, NUCLEOLIN, NUDT9, NUF2, NUP210, NXPE3, OBSCN, ODAD1, OGDH, OMP, OPRM1, OR10G3, OR11L1, OR2B11, OR2D3, OR4N2, OR51E1, OR5AK2, OR5H1, OR9Q2,
OSR2, OTOP2, OTUD5, OTUD7A, OVOL3, OXTR, P2RX6, PADI2, PADI4, PALM, PALM2AKAP2, PAMR1, PANK4, PATJ, PATZ1, PCDH7, PCDHA11, PCDHA3, PCDHA4, PCDHA6, PCDHA7, PCDHB13, PCDHB2, PCDHGA12, PCDHGA7,
PCDHGB3, PCDHGB7, PCED1B, PCNT, PDCD11, PDCD6IP, PDE1C, PDE2A, PDE3B, PDE6B, PDGFRA, PDPR, PDZD8, PEAR1, PEG10, PEG3, PENK, PEX12, PFKL, PGGHG, PGM2, PHF12, PHF2, PHF21A, PHKG1,
PHLDB2, PHRF1, PIAS1, PIAS2, PIGO, PIK3CG, PILRB, PITRM1, PIWIL2, PKD1, PKD2L1, PKNOX1, PLA2G4E, PLA2R1, PLAU, PLBD1, PLCB4, PLCE1, PLCG2, PLD1, PLD4, PLEC, PLEK2, PLEKHA6, PLEKHA7,
PLEKHA8, PLEKHF1, PLIN4, PLK3, PLPP2, PLPP7, PLRG1, PLXNA1, PLXNA4, PLXNB2, PLXNB3, PML, PMS2, PNMA8B, PNN, PNPO, POC1A, POFUT1, POLR2C, POLR3B, POTEI, PPARGC1B, PPEF2, PPFIA2, PPFIA4,
PPIA, PPIL2, PPP1R16B, PPP2R3A, PPP2R5A, PPP3R1, PRAM1, PRDM13, PRKAG3, PRMT2, PRMT7, PROM2, PRPF40A, PRPF8, PRR11, PRR12, PRR21, PRRC2B, PRRC2C, PRRT2, PRRX1, PRSS36, PRTG, PSMD1, PTCH2,
PTGES2, PTGFRN, PTK2B, PTPN22, PTPN23, PTPRB, PTPRF, PTPRN2, PTX4, PUM3, PWP2, PXDN, PXDNL, QKI, R3HCC1, RAB3B, RAB3GAP2, RAB3IP, RAB40A, RAB4B, RABL2A, RAI1, RALGDS, RASAL1, RASGRF1,
RASGRF2, RASGRP3, RASSF4, RASSF9, RB1CC1, RBM11, RBP3, RBPJ, RCC1, RCSD1, REL, RELN, REPS2, RGMB, RGR, RGS12, RGS6, RHBDF2, RHO, RHOBTB2, RIC1, RIN2, RIPK2, RIPOR1, RLBP1,
RNASE9, RNF103, RNF113A, RNF180, RNF208, RNF213, RNF215, RNH1, RPAP2, RPL13A, RPS16, RPS4XP21, RPS6KL1, RPUSD2, RSPH6A, RSPRY1, RTF1, RTL5, RTTN, RUBCNL, RUSC2, RXYLT1, RYR1, S100Z, S1PR1,
S1PR2, SAA3P, SAAL1, SACK1A, SACK1E, SACS, SAMD9, SART1, SAV1, SBF1, SBNO2, SCAF1, SCARA3, SCARA5, SCARF1, SCN10A, SCN2A, SCN3A, SCNN1A, SCNN1D, SCUBE1, SCUBE3, SDK1, SDK2, SEC16B,
SEMA3A, SEMA3D, SEMA4A, SEMA6A, SEMA6D, SERPINA7, SERPINA9, SETD6, SGCE, SH3BP4, SH3BP5, SH3PXD2A, SH3PXD2B, SH3RF2, SH3TC2, SHANK1, SHBG, SHCBP1, SHISA9, SHROOM1, SIAH1, SIGIRR, SIGLEC15, SIL1, SIM2,
SLC13A5, SLC15A3, SLC16A1, SLC16A11, SLC18A3, SLC1A1, SLC1A2, SLC1A6, SLC20A1, SLC20A2, SLC22A10, SLC22A15, SLC22A16, SLC24A3, SLC25A17, SLC25A41, SLC26A11, SLC2A12, SLC39A4, SLC45A4, SLC4A1, SLC4A3, SLC4A8, SLC6A3, SLC7A1,
SLC7A2, SLC7A8, SLC8A1, SLC9B1, SLITRK3, SMAD6, SMAP1, SMARCA2, SMG6, SMG7, SMG9, SNRNP200, SNX14, SORCS2, SORL1, SOS1, SOX13, SP3, SP5, SPATA13, SPATA31A6, SPATC1, SPDEF, SPEG, SPG7,
SPHKAP, SPIN3, SPINT2, SPTBN2, SPTBN5, SPTLC1, SRCAP, SREBF2, SRF, SRGAP2, SRRM2, SSBP3, SSBP4, SSR1, SSTR1, ST8SIA5, ST8SIA6, STAB2, STAG3, STING1, STK32B, STOX1, STX10, STX3, STXBP3,
SUGP2, SULF1, SUMO3, SUN5, SYBU, SYDE2, SYNC, SYNE1, SYNGR1, SYNGR3, SYNPO2L, SYT15, SYTL2, TACC2, TADA1, TAF1, TAOK1, TAPBPL, TAS2R20, TAS2R42, TBC1D10C, TCERG1, TCF25, TDRD6, TEKT1,
TEKT3, TELO2, TENM4, TET3, TEX2, TEX264, TFAP2E, TFG, TGM1, TGM7, THAP9, THBS2, THRB, THSD7B, TICAM1, TIGD5, TJP1, TLE2, TLE3, TLK2, TLR8, TLR9, TM4SF1, TM9SF3, TMEFF2,
TMEM132B, TMEM134, TMEM205, TMEM63A, TMEM8B, TMF1, TMPRSS3, TMPRSS9, TNFAIP6, TNFRSF1B, TNFSF11, TNK1, TNNC1, TNPO2, TNRC6A, TNS2, TOLLIP, TOP2A, TOP3A, TP53, TPCN2, TPO, TPP1, TPSAB1, TRAF1,
TRAF6, TRAIP, TRANK1, TRAPPC2L, TRARG1, TRIM14, TRIM29, TRIM4, TRIM49B, TRIM8, TRIOBP, TRMU, TRO, TRPC3, TRPM4, TRPV2, TRRAP, TSC2, TSEN54, TSHZ3, TSLIG1, TSLIG3A, TSPEAR, TSPOAP1, TSSK3,
TTC3, TTC39A, TTC7B, TTK, TTLL3, TTLL6, TTN, TUBGCP3, TUBGCP6, TWF2, TYW2, UBA7, UBAP2, UBAP2L, UBE2O, UBN2, UBR5, UBXN10, UBXN6, UCHL5, UCK2, UGDH, ULK1, UNC13D, UNC80,
UPF2, UQCRC2, URB1, USP25, USP34, USP6, USP7, UTP14C, UTP6, UTRN, UVSSA, VAX1, VCAN, VEZF1, VEZT, VGLL3, VIL1, VIRMA, VPS13A, VPS13B, VPS13D, VPS26C, VTCN1, VTI1A, VTN,
VWDE, VWF, WASF3, WASHC2A, WASHC4, WBP11, WDFY3, WDR44, WDR81, WFS1, WHAMM, WIZ, WNK2, WNK4, WNT8A, WRN, WSCD1, WWP1, XAB2, XKR7, YIPF1, YLPM1, YTHDF3, YY2, ZC3H3,
ZCCHC14, ZEB2, ZER1, ZFAND3, ZFAT, ZFHX2, ZFHX4, ZFP37, ZFPM1, ZFYVE1, ZIM2, ZKSCAN2, ZMYM1, ZNF106, ZNF140, ZNF182, ZNF200, ZNF202, ZNF227, ZNF250, ZNF274, ZNF318, ZNF319, ZNF33A, ZNF346,
ZNF37A, ZNF44, ZNF462, ZNF511, ZNF516, ZNF569, ZNF57, ZNF614, ZNF648, ZNF687, ZNF691, ZNF7, ZNF705G, ZNF729, ZNF750, ZNF763, ZNF768, ZNF845, ZNF862, ZNF875, ZNFX1, ZP2, ZPBP2, ZRANB1, ZZEF1
